GO term: eukaryotic translation initiation factor 3 complex
Species: Homo sapiens
Database: Gene Ontology annotations
Description: A complex of several polypeptides that plays at least two important roles in protein synthesis: First, eIF3 binds to the 40S ribosome and facilitates loading of the Met-tRNA/eIF2.GTP ternary complex to form the 43S preinitiation complex. Subsequently, eIF3 apparently assists eIF4 in recruiting mRNAs to the 43S complex. The eIF3 complex contains five conserved core subunits, and may contain several additional proteins; the non-core subunits are thought to mediate association of the complex with specific sets of mRNAs.
Identifier: GO:0005852
Synonyms: eIF-3; eIF3
Parent terms: is a protein-containing complex; part of cytoplasm
Child terms with annotated genes: eukaryotic translation initiation factor 3 complex, eIF3e (2); eukaryotic translation initiation factor 3 complex, eIF3m (7)
Aspect: cellular component
Evidence codes: IBA biological aspect of ancestor; IDA direct assay; IEA electronic annotation; IPI physical interaction; NAS non-traceable author statement; TAS traceable author statement

Genes annotated directly (16):
- COPS5 (COP9 signalosome subunit 5): part of, TAS PMID:9341143
- DDX3X (DEAD-box helicase 3 X-linked): colocalizes with, IDA PMID:18628297
- EIF3A (eukaryotic translation initiation factor 3 subunit A): part of, IDA PMID:17322308; IPI PMID:17322308; IDA PMID:17581632; IDA PMID:18599441; 2 more
- EIF3B (eukaryotic translation initiation factor 3 subunit B): part of, IDA PMID:17322308; IPI PMID:17322308; IDA PMID:17581632; IDA PMID:18599441; 4 more
- EIF3C (eukaryotic translation initiation factor 3 subunit C): part of, IDA PMID:17322308; IPI PMID:17322308; IDA PMID:17581632; IDA PMID:18599441; 3 more
- EIF3CL (eukaryotic translation initiation factor 3 subunit C like): part of, IEA; IBA
- EIF3D (eukaryotic translation initiation factor 3 subunit D): part of, IDA PMID:17322308; IPI PMID:17322308; IDA PMID:17581632; IDA PMID:18599441; 4 more
- EIF3E (eukaryotic translation initiation factor 3 subunit E): part of, NAS PMID:10504338; IDA PMID:17322308; IPI PMID:17322308; IDA PMID:17581632; 4 more
- EIF3F (eukaryotic translation initiation factor 3 subunit F): part of, IDA PMID:17322308; IPI PMID:17322308; IDA PMID:17581632; IDA PMID:18599441; 3 more
- EIF3G (eukaryotic translation initiation factor 3 subunit G): part of, IDA PMID:17322308; IPI PMID:17322308; IDA PMID:17581632; IDA PMID:18599441; 3 more
- EIF3H (eukaryotic translation initiation factor 3 subunit H): part of, IDA PMID:17322308; IPI PMID:17322308; IDA PMID:17581632; IDA PMID:18599441; 3 more
- EIF3I (eukaryotic translation initiation factor 3 subunit I): part of, IDA PMID:17322308; IPI PMID:17322308; IDA PMID:17581632; IDA PMID:18599441; 2 more
- EIF3J (eukaryotic translation initiation factor 3 subunit J): part of, IDA PMID:17322308; IPI PMID:17322308; IDA PMID:18599441; IEA; 1 more
- EIF3K (eukaryotic translation initiation factor 3 subunit K): part of, IDA PMID:17322308; IPI PMID:17322308; IDA PMID:17581632; IDA PMID:18599441; 3 more
- EIF3L (eukaryotic translation initiation factor 3 subunit L): part of, IDA PMID:17322308; IPI PMID:17322308; IDA PMID:17581632; IDA PMID:18599441; 3 more
- EIF3M (eukaryotic translation initiation factor 3 subunit M): part of, IDA PMID:17322308; IPI PMID:17322308; IDA PMID:18599441; IDA PMID:25849773; 2 more
